negative regulation of neural precursor cell proliferation
Gallus gallus, Gene Ontology annotations

Any process that stops, prevents, or reduces the frequency, rate or extent of neural precursor cell proliferation.

Identifier: GO:2000178
Parent terms: is a negative regulation of cell population proliferation; is a regulation of neural precursor cell proliferation
Regulates: negatively regulates neural precursor cell proliferation
Child terms with annotated genes: negative regulation of oligodendrocyte progenitor proliferation (3); negative regulation of cell proliferation in dorsal spinal cord (1)
Aspect: biological process
Evidence codes: IEA electronic annotation

Genes annotated directly (2):
- KDM2B (lysine demethylase 2B): involved in, IEA
- APPL2 (adaptor protein, phosphotyrosine interacting with PH domain and leucine zipper 2): involved in, IEA

Further genes annotated to more specific terms (4):
- CNTF (ciliary neurotrophic factor)
- CNTFR (ciliary neurotrophic factor receptor)
- GDPD2 (glycerophosphodiester phosphodiesterase domain containing 2)
- SMAD6 (SMAD family member 6)
